Organism: Rattus norvegicus
Source: Rat Genome Database disease ontology annotations
Evidence codes: ISO sequence orthology

Genes annotated directly (1):
- Smarcad1 (SNF2 related chromatin remodeling ATPase with DExD box 1): ISO from CTD; ISO from OMIM; ISO from ClinVar PMID:25741868

Disease: BASAN syndrome
An ectodermal dysplasia that is characterized by neonatal blisters and milia and congenital absence of dermatoglyphics on the hands and feet.
Identifier: DOID:0080725
Synonyms: ADERMATOGLYPHIA WITH CONGENITAL FACIAL MILIA AND ACRAL BLISTERS, DIGITAL CONTRACTURES, AND NAIL ABNORMALITIES; ECTODERMAL DYSPLASIA, ABSENT DERMATOGLYPHIC PATTERN, CHANGES IN NAILS, AND SIMIAN CREASE; ectodermal dysplasia, absent dermatoglyphics
Parent terms: is a ectodermal dysplasia; is a Malformed Nails
